Organism: Homo sapiens
Source: DisGeNET, all sources
Class: Pathologic Function

Score 0.1 to 0.3 (101):
- ABCA4 (ATP binding cassette subfamily A member 4)
- AEBP1 (AE binding protein 1)
- AHR (aryl hydrocarbon receptor)
- ARL3 (ARF like GTPase 3)
- ATP7A (ATPase copper transporting alpha)
- BBS2 (Bardet-Biedl syndrome 2)
- CA4 (carbonic anhydrase 4)
- ERCC8 (ERCC excision repair 8, CSA ubiquitin ligase complex subunit)
- CNGB1 (cyclic nucleotide gated channel subunit beta 1)
- CNGA1 (cyclic nucleotide gated channel subunit alpha 1)
- COL1A1 (collagen type I alpha 1 chain)
- COL5A1 (collagen type V alpha 1 chain)
- COL5A2 (collagen type V alpha 2 chain)
- COL7A1 (collagen type VII alpha 1 chain)
- CRX (cone-rod homeobox)
- ERCC6 (ERCC excision repair 6, chromatin remodeling factor)
- GATA1 (GATA binding protein 1)
- GUCA1B (guanylate cyclase activator 1B)
- IDH3A (isocitrate dehydrogenase (NAD(+)) 3 catalytic subunit alpha)
- IDH3B (isocitrate dehydrogenase (NAD(+)) 3 non-catalytic subunit beta)
- IMPDH1 (inosine monophosphate dehydrogenase 1)
- SMAD3 (SMAD family member 3)
- MAK (male germ cell associated kinase)
- NEK2 (NIMA related kinase 2)
- NRL (neural retina leucine zipper)
- OCRL (OCRL inositol polyphosphate-5-phosphatase)
- PDE6A (phosphodiesterase 6A)
- PDE6G (phosphodiesterase 6G)
- PDE6B (phosphodiesterase 6B)
- PLOD1 (procollagen-lysine,2-oxoglutarate 5-dioxygenase 1)
- RBP3 (retinol binding protein 3)
- PRPH2 (peripherin 2)
- RGR (retinal G protein coupled receptor)
- RHO (rhodopsin)
- RLBP1 (retinaldehyde binding protein 1)
- ROM1 (retinal outer segment membrane protein 1)
- RP9 (RP9 pre-mRNA splicing factor)
- RP1 (RP1 axonemal microtubule associated)
- RP2 (RP2 activator of ARL3 GTPase)
- RPGR (retinitis pigmentosa GTPase regulator)
- RPE65 (retinoid isomerohydrolase RPE65)
- SAG (S-antigen visual arrestin)
- TFAP2A (transcription factor AP-2 alpha)
- TGFBR1 (transforming growth factor beta receptor 1)
- TGFBR2 (transforming growth factor beta receptor 2)
- TUB (TUB bipartite transcription factor)
- TULP1 (TUB like protein 1)
- UROS (uroporphyrinogen III synthase)
- USH2A (usherin)
- CLRN1 (clarin 1)
- BEST1 (bestrophin 1)
- IFT88 (intraflagellar transport 88)
- OFD1 (OFD1 centriole and centriolar satellite protein)
- PROM1 (prominin 1)
- PRPF4 (pre-mRNA splicing tri-snRNP complex factor PRPF4)
- PRPF3 (pre-mRNA processing factor 3)
- LRAT (lecithin retinol acyltransferase)
- IFT140 (intraflagellar transport 140)
- DHX38 (DEAH-box helicase 38)
- NR2E3 (nuclear receptor subfamily 2 group E member 3)
- TOPORS (TOP1 binding arginine/serine rich protein, E3 ubiquitin ligase)
- MERTK (MER proto-oncogene, tyrosine kinase)
- PRPF8 (pre-mRNA processing factor 8)
- SNRNP200 (small nuclear ribonucleoprotein U5 subunit 200)
- ARHGEF18 (Rho/Rac guanine nucleotide exchange factor 18)
- NCSTN (nicastrin)
- CRB1 (crumbs cell polarity complex component 1)
- ARL2BP (ARF like GTPase 2 binding protein)
- LEMD3 (LEM domain containing 3)
- PRPF6 (pre-mRNA processing factor 6)
- FSCN2 (fascin actin-bundling protein 2, retinal)
- PRPF31 (pre-mRNA processing factor 31)
- IFT172 (intraflagellar transport 172)
- SCAPER (S-phase cyclin A associated protein in the ER)
- IMPG2 (interphotoreceptor matrix proteoglycan 2)
- AHI1 (Abelson helper integration site 1)
- FERMT1 (FERM domain containing kindlin 1)
- POMGNT1 (protein O-linked mannose N-acetylglucosaminyltransferase 1 (beta 1,2-))
- SPATA7 (spermatogenesis associated 7)
- KIZ (kizuna centrosomal protein)
- KLHL7 (kelch like family member 7)
- KIAA1549 (KIAA1549)
- SLC7A14 (solute carrier family 7 member 14)
- AGBL5 (AGBL carboxypeptidase 5)
- SEMA4A (semaphorin 4A)
- ZNF408 (zinc finger protein 408)
- DHDDS (dehydrodolichyl diphosphate synthase subunit)
- ARL6 (ARF like GTPase 6)
- FAM161A (FAM161 centrosomal protein A)
- ZNF469 (zinc finger protein 469)
- CDHR1 (cadherin related family member 1)
- REEP6 (receptor accessory protein 6)
- TTC8 (tetratricopeptide repeat domain 8)
- ZNF513 (zinc finger protein 513)
- HGSNAT (heparan-alpha-glucosaminide N-acetyltransferase)
- RDH12 (retinol dehydrogenase 12)
- CFAP418 (cilia and flagella associated protein 418)
- EYS (EGF-like photoreceptor maintenance factor)
- CERKL (CERK like autophagy regulator)
- PCARE (photoreceptor cilium actin regulator)
- PRCD (photoreceptor disc component)

Disease: Atypical scarring of skin
UMLS: C4021786
